Set: Squamous Cell Carcinoma Of Esophagus
Species: Homo sapiens
Database: Harmonizome dataset DisGeNET Gene-Disease Associations
Link: https://www.disgenet.org/browser/0/1/0/C0279626
Set type: disease
Association: gene-disease associations curated from genetic association studies
Measurement: genetic association by data aggregation from genome-wide association and other genetic association studies

Genes (1739):
CCL18, COMMD3-BMI1, MARCHF9, PRKDC, GPT, CCT8, CHRNB4, LSR, CDKN2A, GHR, PHB1, DLEC1, SPSB3, MUC20, ASH1L, CCK, CCL26, POLDIP2, MAPK8, HSPA5, GLI1, STAT1, CDC7, SUV39H1, VPS37A,
FBXW7, WRAP53, CHRNA6, GRHL1, ACTG1, NRDC, SYNE1, NFATC2, GRP, ANGPT2, RAP1A, VTA1, KLF10, NR2F1, EMP3, IL23R, H4C3, TAGLN2, SCAND3, FARP2, LHCGR, AJUBA, RNF19A, APC, POLR2E,
PAG1, CPOX, BCCIP, CAPN3, EHF, PFKFB3, TMPRSS2, MUTYH, NLRC5, CKS1B, ATG5, DCTN4, POTEG, RASSF5, ERCC5, IFNA2, MSH6, MEIS1, DSG2, WNT2, SLC16A4, PLCL1, LILRB1, THY1, SORBS2,
CYP1A1, TMSB4X, CTAG1A, SLC2A1, BTRC, FGFR1, IGF2BP3, SPTBN1, RAP1B, AKR1C1, STIM1, SATB2, EPB41L3, TNXB, ACADL, BIN1, ROS1, XK, CKS2, ARL6IP1, TP53BP1, TBC1D9, NHSL3, SOX3, EP300,
PHB2, STC2, PRSS8, CXCL3, IFITM3, CEACAM7, LRP6, TRIM24, SERPINB5, SFN, MMP3, DIRAS1, IL32, GRN, HSPH1, KMT2D, COL1A1, NCR3LG1, TRPM7, AQP4, AURKB, SMAD3, KNTC1, FAM3C, DRG1,
HOPX, PTPRT, LAMP1, IRF1, MAGED4B, CASP4, CCDC34, SQLE, MTA1, PPL, SNAI2, DEFB4B, THRB, HK2, BRCA1, IFNA13, TWSG1, MMP26, ERBB2, GPR39, ZNF654, HCLS1, SLC6A8, MRPL21, APEX1,
SCEL, HOXC13, TRIM44, TTR, HLA-DRB1, CD82, DIDO1, HSPB3, UHRF1, CMTM3, SHH, ALOX5, TET3, NQO1, LAMTOR5, TGFB1, KDM4C, LAT, FMNL3, AHCY, AQP3, STMN1, TPM1, CHST15, MT1G,
SRY, DNAH11, UGT2B4, MYBL2, G6PD, AKT1, GPRC5A, KRT17, HOXB13, EIF4E, TLR1, STX6, MRPL28, PTGES2, CCND1, PTK2, PPP1R18, LETM1, OPRM1, GJB2, S100B, YWHAG, TUSC3, CHPT1, PROX1,
SOX9, TFRC, XRCC4, IL33, DICER1, MAGED4, HOXC6, PPP1R1B, ADGRG1, UCP1, SOD2, HOXD10, NONO, IL3, NGFR, SPIN1, KPNA2, FLNC, CCNG1, NID2, TRAF4, WWOX, TNFRSF6B, ALOX12, FOXM1,
LOXL4, ACTB, ARHGAP24, USP7, TAS2R46, CD3E, MMP14, RFC2, GSTA1, PSME1, TRPV1, ADAM10, LBX2, PTGS1, PLAT, CDC42, SLC39A6, TMEM238L, MRC1, KLF5, MAGEA4, IKBKB, DCDC1, BHLHE40, PIK3R1,
GSTP1, ALOX15, POTEM, LYPD5, MFN1, ANGPTL4, SERPINB3, PARG, NUCLEOLIN, KRT16, MAP2K7, DOK7, SCARA5, ELANE, TNRC6B, ADAM17, HSPA1B, FAS, PINX1, PEBP1, CENPF, BAG3, TACR1, ADAR, HMGA1,
CD274, FGF19, AQP1, CUL4A, LTBP3, CDKN2B, XRCC5, CXCL12, EGFL7, SBF2, MMP1, POU3F3, TIAM1, CALR, BCAT1, SULT2A1, XPO1, AGK, UBE2S, SMUG1, PDGFRB, FOXK2, PTK7, MAPK3, SACK1F,
PDS5A, THSD1, KHSRP, RAB37, CDCA7, CXCR1, AXIN1, MISP, CHRNB3, LEF1, NSUN2, CCNB1, SOX1, PSMB9, ENG, CPA4, CDC25B, CCNA2, MTR, SPINT1, FGF12, COL2A1, CXCL2, TAGLN, KMT2B,
MAGEA1, KLK11, NCOA1, IL17A, CA1, HSPB2, ATR, KRT7, FSD1L, BRAP, COL1A2, FAT2, DDX20, HLA-DQB1, CUZD1, SPINT2, TGFBR1, PAWR, CST1, SGTA, NNMT, VAV1, PLG, MASP1, FGFR4,
NDP, MTRR, TRPV2, ZC3H12A, FBXW4, DFFA, ABCG2, MDM4, PIK3C2B, CASP8, GAPDH, ST14, AHR, SMAD4, KRT13, SEMA3B, BCL10, ABCA12, LETMD1, LDHA, RUNX1, LAMP3, VEGFC, GPT2, LDHB,
UGT1A8, LRG1, DCTD, TTN, RRM2B, ADCYAP1, TP53, HNF4A, TTC39B, SPRY4, DKK1, PAK1, WDR5, NUSAP1, PARD3, DEPTOR, SLIT2, EGF, MTHFR, ZCCHC12, TAS2R14, CAMKMT, HTRA1, BUB1B, RASA1,
TNFAIP8, LEP, PITX2, HDAC9, BAGE, SDR9C7, MCAT, RIT1, MTO1, DNMT3B, ADAMTS9, SREBF2, WASL, ITCH, PDHA1, EVPL, TAFAZZIN, ALDH7A1, DACT2, NHEJ1, KRT14, SHMT2, ECRG4, JAK2, CADM1,
CYLD, SEMA6A, SYCE1L, VDR, RASSF10, S100A14, COL18A1, MYH9, SLC9A1, ADAMTS16, EIF3E, ICAM1, KDM6A, ELAVL2, NFIX, FOXP1, PDGFD, TGFA, MAP4, CAPS, TGFBI, UNG, IFNB1, NUDT1, CDX4,
NCOA3, CEACAM5, TUSC1, GCNT2, IL1RN, H4C6, PTPN9, KEAP1, TRIM16, DSP, IGBP1, CCL2, KLK13, FN1, ABCC4, RRAS2, CYP2E1, S100A10, HMOX1, MT-CO2, CRNN, CDH13, MLH1, RNF8, PRMT1,
CYSLTR2, ACTBL2, ESR2, EPHA1, CNTN1, SLCO6A1, VRK1, SMAD7, RB1, TNFSF10, H4C1, PRKCI, UIMC1, PMAIP1, ABCC1, ITGB1, KLRK1, DLG1, BIRC5, TEX9, TLR3, VASH2, PIM1, CA2, WNT10A,
VGLL4, SLC30A7, TCF7L2, ATP1A1, MCM7, CDCA5, PDX1, FASLG, KLHL1, NQO2, TIMM8A, SPRR3, PSMD9, FZD6, NAT1, ALB, HMGB1, PAK5, TICAM2, LETM2, CLPTM1L, CYP26B1, HIC1, BHLHE41, NUMB,
UPK1A, LGR5, F2RL2, PLAAT1, HEY2, CDH1, COL11A2, AZIN2, APLNR, TMPRSS11E, TPM3, GRAP2, DHPS, YBX1, CCL21, STOML2, RETREG1, TPX2, IGFBP7, TGFB1I1, NR1H2, SLC27A5, IL11, LAMC2, PSMB8,
BIRC2, RNASE1, ATAD2, GPSM1, SATB1, SLC67A1, HECTD4, COL11A1, FEN1, FUT4, CDH23, MAD2L2, IMP3, MMP11, TRIM28, TPM2, HMGCS2, ALCAM, PAX5, PRKAA1, DAPK1, FXYD3, PIK3CD, PKM, HPSE,
CLDN7, HIF1A, CDK6, SOCS1, HIPK2, MAP3K9, RARA, SLC52A3, MMP16, CREBBP, PAX9, NDC80, PIK3CA, NLRP1, IFNA17, GSTM1, COL7A1, PYCR2, STAT3, CD14, MMP21, EPHA2, BMI1, PLK1, HOXB7,
ZEB2, RASSF6, MMP12, CLDN4, MSI1, DVL2, LAPTM4B, NELFA, IL2RA, CNR1, MAP2K1, CXCL10, FSTL1, MINDY4, ITGA7, GLO1, ATF3, MYL9, MBD2, NABP1, POLQ, SPHK1, FYN, CCNA1, RECK,
ING5, PLRG1, ERCC2, PSMD7, CLU, HAVCR2, PARP4, POU5F1, SOX4, PPARG, QKI, SMG1, RSRC2, TIMP1, NDRG2, KLF4, ODC1, DLX6, PCDH17, PYROXD2, NEDD8, SIRT3, NAT10, PYGO2, KRT18,
MAGED1, PHLDB2, ACTRT1, NRIP1, FLACC1, DCTN6, ETS1, FGFR3, ILF3, MANF, PRKCA, APOBEC3B, NPR1, IL7R, SMYD2, FGF3, MTSS1, BNIP3, KRT5, IGF1R, DCK, CXCR3, RBBP7, RERE, MDM2,
TCEAL1, GADL1, RAB31, H4C2, CPT1A, SCO2, NECTIN2, NFE2L2, OTUB1, HECTD3, SFRP1, DIABLO, SRPX2, PTTG1, VEGFA, S1PR1, ADARB1, RNF6, RASGRP3, SPPL2A, RRAD, ISG15, HDAC2, FGF2, SMARCA4,
SMAD2, KCNH2, PAQR3, ZNF667, HOXC8, MAP1LC3A, CDKN1C, FAT1, GOLPH3, HSPA2, RALBP1, SQSTM1, ABCB10, PDCD6IP, GLS, MAML1, FGF4, FGFR2, GFUS, DAB2IP, MSI2, LOX, TENM1, EEF2K, FBXO32,
VENTX, VIPR2, H4C14, AKR1C2, TKTL1, IRF9, KDM5B, GADD45G, ACKR3, BRCA2, SLC4A1, RHBDF2, TGM3, DUSP6, CRK, KMT2C, MDK, PAX2, ACSS2, CALM2, SYTL2, IQGAP1, NAA35, LY6K, CRP,
LAP3, LYVE1, SLC12A2, CDC25A, PRB2, DHRS2, NUP62, DENND2D, TXNDC17, SFMBT2, DECR1, GRB7, PIK3CB, NR2C2, THBS1, ITGAV, DMRT2, CYP2C9, CD44, MSH2, SYK, MOAP1, KLF9, RAB10, TCF21,
CRIP2, RPE65, SHBG, SOST, PDLIM7, ACP6, GLI2, NT5E, CHEK1, LONP1, CLK2, RRAS, DSC2, SEL1L, FBXO4, H4C5, PCBP2, ZNF382, PRKCB, FAP, NELL1, H4C16, PRSS2, TSPAN4, TYMS,
BLVRB, ROBO1, PLCE1, PRRT2, FOSL1, DACT1, DNAJB6, MSMB, LTA, RNF128, TCHP, MICA, ZFYVE9, CALM3, MMP13, CCS, HAS3, RHOF, PIN1, PTGES, ERCC4, CHD1L, PCGF2, PRSS55, TRIM3,
AKT3, EPHB2, TRPV6, PHF8, SPZ1, SLC12A9, AIFM1, MT3, CD24, PSMD14, COXFA4L3, MED23, RAB25, MAGEB6, AADAC, SLC9A9, GPRC5D, ASPH, NRP1, HELQ, LRATD2, CAP1, SLAMF1, DEFB104B, EPHX1,
TMEFF2, CHEK2, SLC4A2, MAPK1, CRISP1, HDAC1, PRSS3, ESD, MAOA, TMPRSS11A, ANXA2, ING1, HLA-B, KLRC4-KLRK1, GPRC5C, EPHB4, CCN5, HSF1, TNFRSF11A, ADAM29, HLA-E, KLF15, TAS2R13, ABRAXAS2, PDE4DIP,
PHF2, FUBP1, ZEB1, CEBPB, OPN1LW, RHOC, GSTO1, WWC1, CTTN, LZTS1, NDUFAF2, MYO1B, XPA, CTNND2, ATM, SOAT1, CTLA4, ITGAM, SLC16A3, RBMS3, DTL, HPGD, MUCL1, PTCH1, PPIA,
VTCN1, CTCFL, PDCD1LG2, PLEKHA2, H4C11, XRCC6, AKIP1, SALL4, ILK, CCN2, EZR, PPIG, SETD2, GALNT14, PDLIM2, CHRNA7, SFRP2, DKK3, UHRF2, NRAS, PIK3R2, ADAM11, MAPK13, IL23A, SERPINB2,
CTBP2, PDK1, TIGAR, MCM10, EIF4EBP1, NOTCH1, PTX3, EDNRB, MASP2, S100A11, CCN1, APOB, CCL22, TP63, MPRIP, TBX21, CKAP4, EPCAM, DDIT3, KRT19, SRPK1, BRAF, NOTCH2, TLR7, CD63,
SMARCA2, IL1B, NXT1, MAPK14, EGR1, BEX1, FERMT2, KAT2B, KRT4, COLQ, ARL6IP5, NFYC, RAD51, PHGDH, FLII, PTPN12, FSCN1, LOXL2, MUC1, UPP1, MBL2, PTGS2, BARX1, FOXO3, PTOV1,
H2AX, CXCL8, MAP3K7, CYP2A6, IL2, HLA-DQA1, SPARC, TPM4, SOX2, PAH, SPOCK1, ZFP82, CYP1B1, AQP5, BRF2, GREM1, EFNB2, ADH1A, TSPAN15, LMOD1, CXCL1, EGFR, LASP1, AHSA1, POTEF,
PEX6, TNFRSF14, CXCL9, TUSC2, CEACAM3, LGI1, JUN, SIRT1, TLR9, CSF1, SERPINE1, AKT1S1, YAP1, PTPN11, CHI3L1, DGKA, MLXIP, SLC39A5, GTF2B, TNRC6C, CSRP1, UBE2N, SMYD3, PSIP1, TTC17,
APP, BMP4, MPO, TAS2R50, LGALS9, TNC, THUMPD2, TMED7-TICAM2, CDC42EP3, OSMR, CDO1, HAT1, FASN, EPHA3, RNF2, APLN, DNMT3A, PCLAF, ESPN, CRABP1, GSTK1, ACTL6A, MMP7, MED15, TNFRSF10B,
SBK1, LIFR, CCAR2, SET, UGT2B17, DCC, STAT2, LTBP2, CYP2B6, TUG1, LTO1, TP73, S100A2, CA9, SPP1, CTSB, NEO1, THSD7A, IFNG, MYL4, PDC, STIP1, RPN2, TENM3, C1GALT1,
SPRR1A, MGMT, E2F8, CD59, GPR139, INHBA, CLDN1, AURKA, CDX2, PAX1, PTPRD, IGF2, KDM4A, STING1, STAT5A, USF2, TUBB3, LCN2, ABCC2, ARID1A, PCBP4, BAX, RNASEH2C, MARCHF8, GPC1,
PSME2, PTRH2, YY1, HSPB1, SYNJ2BP, ERBB3, FOXA1, CRISPLD2, CAV2, LRP1B, FAT4, ZNF132, SRC, PRDX6, GABPA, UGT1A1, ZAP70, RBM3, CALM1, MADD, PTTG2, GPD2, MCTS1, FOXQ1, TMED7,
NR1I2, ZMYND10, POSTN, CDR2, RELA, RNF113A, CAPZA1, MME, BECN1, NUP98, TLR4, BSG, ZNRF3, CUX1, MTAP, TRIM27, ERCC1, XRCC2, SKP2, TRPV4, ABO, TYMP, CD163, CFAP251, LMLN,
RND3, NFIB, SDC2, ZFTRAF1, FZD7, BAP1, IDH2, RAC1, TERF1, PDLIM5, FHL1, CDKN1A, ANO1, ADAMTS12, TDO2, MFGE8, UTP14A, MAGEA6, KIF11, REV3L, FGFRL1, EFNA1, BANF1, CCL4, SIX1,
B2M, ST6GALNAC1, GSTM2, PLCXD2, KDM1A, CCL8, GDI2, CRYZ, PELP1, FKBP1A, CCN4, PCNA, EHD2, CLIC1, GCA, COX8A, FAM135B, TAS2R42, MYC, CBX8, CSTA, KCNH8, JAKMIP2, DSG3, SOX15,
BMP6, ANXA10, GADD45A, RIPK3, NSG1, UVRAG, FAT3, ATP1B2, PTK6, CDKL3, LIMK1, LAMA1, CMA1, ERBB4, CUL4B, FLT4, PLA2G4A, RAN, PTPRO, SLC23A2, ADH7, PRAF2, ABI1, PLEK, INTS6,
PTH, ILF2, ADIPOQ, NDRG1, HPGDS, GPX3, ECE1, WNT3A, DCUN1D1, AKR1A1, PRIMA1, MIF, ALG3, PTP4A1, MACC1, XRCC1, RABGAP1L, IKBKE, ACACA, SULT1A2, SOX17, HEY1, LRRC8A, ACOT7, RPS6,
ADH1C, IFNA1, TNF, CDKN3, E2F1, TAB3, EI24, SEMA4D, CASP9, TCTN1, CCL1, BAAT, USP26, SALL2, REPS2, MIB1, RAB23, WNT1, FOXC1, PDPN, VASH1, PKMYT1, RAD17, CCR5, AIMP2,
GSTT2B, ACTG2, H4C12, PDE4D, VIM, CYP24A1, RACK1, KDR, IL10, CTHRC1, RARRES1, EVX1, PLA2G2A, CD47, POLD2, PRDX2, VCL, TNFAIP3, WDR20, PABPC1, ZFHX4, GHRHR, GBE1, DCAF15, ANXA1,
SUB1, IFITM1, IBSP, CXCR4, SLC25A20, OPRPN, PGD, NFKB1, HOXB2, TMPRSS4, RHCG, AZIN1, TGFBR2, PTP4A3, EPC2, PHLPP2, PINK1, SERPINH1, BAG1, TOM1L1, PRAME, OGG1, CACNA1C, PARP1, CIB1,
WT1, TNFRSF1A, KMT5A, TFF1, TRG, FAM3B, PSAT1, H4C8, HLTF, TEX10, FHIT, DNAH9, SULT1A1, WEE1, HGF, SSBP2, ECM1, UMPS, MTOR, ZNF582, ZMAT3, H4C9, TAC1, CXCR2, POLB,
HES1, IL2RB, BRI3BP, VCP, HSP90AA1, HDAC4, WAS, PLXNA1, TFCP2, SPINK7, TP53BP2, ABI2, SIGLEC7, RASSF1, KDM6B, SHANK2, MSH3, SIRT4, RASSF8, MCM4, RPS6KA3, KRIT1, CHRNA5, BLACAT1, CTNNB1,
BGN, HNRNPD, BRINP1, CASP3, LIG3, IFI27, SRGN, AVP, SLC22A17, TRAP1, E2F5, DEK, LATS2, CRISP2, CEP126, MYEOV, MAGEA3, PLOD1, LLGL1, ACTN4, DPYD, POLI, CDKN1B, TCF4, KCNH4,
NAT2, MFAP1, TSGA10, ALDH2, MYLIP, CDK4, WNT3, ANKRD36B, LGALS3BP, BMS1, MYCL, SLC7A5, LAMB3, MAD2L1, CYP3A4, SOX6, PXN, CCNE1, HOOK2, NOTCH3, ELK1, IRS1, CCHCR1, F2RL3, SAFB,
IL6, GRIN2B, CYP2D6, KLF6, DRD2, PRDM2, CRCT1, SHMT1, CTAG1B, TCF7, DEFB104A, MUC4, BCL2, CDCP1, TMPRSS13, APRT, H4C13, PIK3R3, PRR11, DRD1, PTPN6, KCND3, TNFRSF1B, TIMP3, XBP1,
PSCA, GTF2H1, ARFRP1, FADD, PDPK1, ATF4, H2AC12, GALNT7, IGF1, COPS5, AZGP1, CSTB, IL5, SBSN, IDH1, DHDH, IL15RA, KCTD12, FOXC2, UBE2C, HOXA13, NME1, MMRN1, SP1, PDCD4,
WNT5A, OPCML, CDK14, ADAM9, ARFGEF3, MAGI2, TRPC6, PPP1R2C, RASSF2, RAB3D, PUF60, AMDHD1, SERTAD1, XRCC3, EIF3B, CDK2, SLC12A1, RPTOR, PITX1, CEP55, STAT5B, L1CAM, EIF5A2, TPI1, BST2,
CYP1A2, FSD1, PECAM1, IFNW1, GGCT, BIRC6, MTDH, TNFRSF11B, TP53I3, FHL5, ZNF750, HLA-G, HNRNPC, FLNB, ITGA6, HMGN5, NEFH, LRFN2, PCLO, CACNA2D3, PLAU, EZH2, NAA25, BDNF, GOLM1,
MMP2, HDAC6, GSK3B, ADH5, MTHFD1L, IST1, PDCD1, WIF1, DEFB4A, BPTF, NRP2, CFL1, CNMD, RICTOR, ESCO1, DNM1L, SMR3B, CCL28, MICB, ITGB4, TNFAIP2, HLA-F, NFKBIA, RUNX3, ZNF695,
GSTO2, HDAC3, XPO5, SKA1, CCL5, FBXO31, CAPNS1, COMT, LAMP2, SHOX2, CAV1, GOLGA7B, ALDH1A1, RTRAF, IL18, HNRNPH1, AFAP1L2, NANOG, USP14, BCL2L1, MT-CO1, MBD4, DERL1, DDX46, MST1,
PADI4, TM4SF1, ULK1, MUC13, TEK, FOXF2, LIN28A, BIRC3, H4C4, ATG7, BMF, IDO1, H2BC14, CDK7, CCR7, IRF4, PHLPP1, GEMIN4, SNAI1, CHAF1A, TMEM176A, CPNE5, CCDC54, SYT1, ERAS,
GCH1, CYP11A1, AR, AKT2, UCHL5, MSR1, EYA2, CTAG2, GNL3, PIK3CG, CYP2C19, DDR1, S100A1, ADH4, WNK1, PTPN1, LAG3, TCF3, S100A4, TERT, CRABP2, UBE2K, ADAM12, NFIA, MCRS1,
CHKA, H4C15, ABCB1, FNDC3B, KRAS, HCG22, ORAI1, PFN1, NEIL1, NGF, PSG2, CIP2A, PHLDA3, AXL, UNC5CL, PPM1D, ADAMTS6, SEPTIN9, FOXO1, HOXA5, ST13, CD68, LINGO2, PLOD2, BATF2,
ANXA5, PDLIM4, IGFBP3, CAPN10, TET2, RAD18, PRDX1, CYP3A5, STC1, SETD1B, HAX1, S100A8, CADM2, GBP1, ZNRD2, TRIP13, ADH1B, AKR1B10, FOS, CLTA, GDE1, KHDRBS1, TRAF6, HMGA2, ERCC3,
FOXD2, MET, SERPINA3, PRKD1, DROSHA, PRM3, XPC, IVNS1ABP, MLST8, ZBTB2, FGF5, KIFC1, MCL1, SLC16A1, TTK, AGER, AJAP1, ESR1, PTK2B, AKAP12, POLM, PROM1, BPNT2, MMP9, NKX2-8,
DHDDS, TWIST1, CREM, MKI67, CUL3, DAP, XIAP, CALCR, TCN2, SCAI, GORASP1, SLC22A3, EYA4, SERPINE2, PLCD1, EVA1A, PTEN, WDR1, ETS2, PTMA, MMP10, SASH1, INTS2, HSP90B1, SPRR2A,
CTNND1, SPA17, GGH, GSTT1, CCL20, TAP1, DNMT1, MMP23B, HTATIP2, CDC34, DVL3, CNPY2, RARB, COX5A
